Organism: Arabidopsis thaliana
Source: AGRIS AtRegNet

Confirmed direct targets, PMID 7246098 (7):
BCCP2, FAD2, KAS III, KASI, PKP-BETA1, SUS2, WRI1

Transcription factor: NRB4 (AT1G15780)
